# chr4

Organism: Homo sapiens
Source: Enrichr library Chromosome Location hg19
Set type: genes lying in a chromosome band
Resource: http://hgdownload.cse.ucsc.edu/downloads.html

Genes (1031):
NAA15, ABCE1, PRMT9, SEC24D, MRFAP1L1, LNX1-AS1, HELT, LOC439933, TXK, GRXCR1, HPF1, PPP3CA-DT, MIR1243, GK3, ALPK1, LINC02260, PRSS48, WDFY3, MSX1, JAKMIP1, LOC105377245, TAPT1, AREG, SHISA3, SMIM43,
PDE5A, NOP14, F11, GNPDA2, LOC728040, LOC101927087, SETD7, LOC101928978, PDCL2, ART3, ZCCHC4, CPLX1, ANK2, GYPA, TMEM156, LOC101929353, TEC, ENPP6, PPBPP2, LOC256880, LOC100507053, LINC01596, TKTL2, MIR548I2, MIR577,
NOP14-AS1, PGRMC2, CXCL10, ZNF141, CYTL1, QRFPR, ERVMER34-1, WWC2, LOC645513, PIGG, PHOX2B, CISD2, CNOT6L, TIGD4, BMP3, ZNF721, MED28, LOC101929621, AMTN, SCARNA22, HHIP-AS1, KLB, LINC00499, SCLT1, ZGRF1,
GYPE, LOC105377671, NKX1-1, C4orf17, TMEM192, LINC02355, USP17L30, LINC02363, LINC02447, GLRA3, HSPA4L, PGM2, UGT2B15, DOK7, SNORA26, BST1, DANCR, LEF1-AS1, C1QTNF7, TRMT10A, CORIN, LOC101928279, CXCL5, NELFA, SCD5,
LOC101930370, EPHA5-AS1, USO1, TENM3, HSD17B11, SGMS2, DCHS2, PRDM8, HAUS3, CCDC149, SPRY1, CCNI, STPG2, RASSF6, MIR378D1, DHX15, LINC01093, BDH2, AFAP1, KIT, LINC02233, SMIM31, MMRN1, TRIML2, LOC101928131,
LINC01061, HMX1, ADH1C, FAM241A, SNHG8, POLN, CPEB2, MIR8066, NAP1L5, ATP5ME, WWC2-AS1, CTSO, LINC01612, LINC01095, LOC389199, MIR4801, EMCN, PCNAP1, LOC100130872, UCP1, MIR7978, USP17L22, MIR4453HG, MRPS18C, PKD2,
FHIP1A, BEND4, PACRGL, NFXL1, ATP8A1, RPS3A, TMPRSS11E, LOC101928306, CASP3, NUDT6, ANXA3, IL2, LINC01258, NFKB1, ZFYVE28, C4orf33, THAP9-AS1, MIR1305, EXOSC9, TECRL, PRR27, FAM193A, TBC1D19, FGFBP1, ZNF518B,
ADGRL3-AS1, ZNF876P, HTT, LOC105377267, LINC01094, USP17L27, FGG, SMR3B, RNF4, CLDN24, CSN2, LNX1, ETNPPL, TLR6, TNIP2, PLA2G12A, SMAD1-AS1, IRF2, MAPK10, NOA1, EXOC1, SORBS2, HPSE, CCNG2, MIR1269A,
LINC02428, S100P, FAM218A, TMEM150C, LOC90768, SLIT2-IT1, LINC01085, LOC105379514, LNCPRESS2, MIR4275, TTC29, FRAS1, PLAC8, AP1AR, WDR17, CAMK2D, NKX3-2, SLAIN2, LINC02429, MIR3945HG, SCRG1, BANK1, LOC102723778, PDLIM5, SNCA-AS1,
LINC01097, LINC01060, FAM86EP, DEFB131A, OPRPN, ATOH1, TMPRSS11GP, SYNPO2, LOC102723828, HERC5, PCGF3, CENPU, LOC100506272, TMPRSS11BNL, COQ2, LINC02265, ING2, ADAD1, MGST2, WWC2-AS2, IL21-AS1, TRMT44, SLC34A2, UCHL1-DT, LOC101929123,
SLC9B1, RNF150, PPID, TRIM61, UVSSA, CDKN2AIP, CSN3, GRPEL1, AFM, LOC101928551, FAM13A, ARHGAP10, CXCL11, LINC02433, TLR2, SLC26A1, SMIM14, WDR19, CXCL1, LINC01182, GTF2IP12, TNIP3, GUCY1A1, SLC9B2, MIR573,
OSTC, CHRNA9, GAB1, INTS12, LIMCH1, NWD2, KLHL2, SCFD2, ODAM, MIR548AH, SNORD161, AFP, HELQ, SH3D19, USP17L5, CENPE, NKX6-1, LOC100419170, MIR5591, PCDH7, NCAPG, ENAM, MIR3945, LINC02261, MIR7641-2,
LOC389247, COMMD8, PPARGC1A, LEF1, DCK, LOC729870, MIR572, ZAR1, FAT1, ADH7, MIR4449, PLRG1, DCLK2, EGF, SPOCK3, SNORD144, COPS4, RCHY1, RXFP1, SOD3, LINC01098, CRACD, SLC10A7, LOC101929095, RASGEF1B,
UBA6-DT, WDR1, FGA, MIR1255A, PITX2, ANAPC10, HOPX, CCSER1, LOC100506746, LAMTOR3, SMARCAD1, AFF1, MIR8053, EIF4E, CXCL2, ADGRA3, GAK, UGT2B17, LOC101929741, SPMIP2, HERC6, LOC100507388, SLC7A11, LOC105377621, PRKG2,
COX18, MIR4274, ASB5, ARSJ, SLC75A1, FAM47E-STBD1, LOC101927157, ADGRL3, TET2-AS1, NEUROG2, IDUA, GLRB, SOWAHB, LINC01378, MIR5091, LINC02171, LRIT3, GUF1, TMEM128, KLHL5, ANXA10, CXCL13, CFAP96, PF4, LOC101928622,
FABP2, TLR3, LOC105374366, SNORD143, RAPGEF2, RPL9, LOC729218, STBD1, IGFBP7-AS1, SPCS3, NUDT9, UGDH-AS1, SGCB, CLRN2, LOC93622, LOC101928942, NICOL1, AIMP1, MRFAP1, HNRNPD, LOC101929210, TAPT1-AS1, LOC101929577, PP12613, LOC101929161,
MTHFD2L, LOC100996694, PAQR3, LINC02380, CASP6, RHOH, SMARCA5, LINC00504, MIR367, POU4F2, MXD4, HPGD, LOC344967, GPM6A, TBC1D1, APELA, TRPC3, H2AZ1, LOC102724776, CCKAR, NDUFC1, SEPSECS-DT, HERC3, MYOZ2, LOC101927179,
YIPF7, USP17L20, HTN1, PTPN13, PPAT, COL25A1-DT, CYP4V2, LINC01365, SPMAP2L, NMU, RBPJ, UGT2A2, DCUN1D4, SMARCA5-AS1, POLR2B, NSD2, MIR943, MIR574, DDX60L, STX18-IT1, GRK4, MND1, CXXC4, TMEM129, PDLIM3,
SMAD1-AS2, DAPP1, FBXO8, AMBN, TMEM33, KLKB1, CXXC4-AS1, LOC644145, NDNF, TLR10, MIR4453, HS3ST1, SPATA4, TACR3, CABS1, LOC105374546, GPRIN3, CPE, SLC30A9, FGFBP2, RELL1, LYAR, ZBED11, PRIMPOL, TRIM60,
CLGN, MIR4799, ALB, RFC1, PRDM5, ASIC5, ASPNAT, SH3BP2, SLC49A3, FAM13A-AS1, EVC2, LOC105377651, PDGFRA, BMPR1B-DT, MIR8082, LRRC66, METAP1, ANTXR2, UGT2B28, MIR4454, RNF212, NPFFR2, PLK4, EVC, LINC01088,
HADH, LOC100505912, HSD17B13, CBR4, HAND2-AS1, PPEF2, MIR4452, ANP32CP, SORCS2, DRD5, MMAA, NAAA, LRPAP1, ADD1, OTOP1, GALNTL6, ZNF718, LINC02475, LOC101929529, TMPRSS11B, STOX2, UGT8, PPBP, BBS12, DCTD,
STIM2, PDGFC, CCDC158, USP17L26, ARHGAP24, SFRP2, APBB2, AFAP1-AS1, SDAD1, MSMO1, USP46-DT, ACOX3, GAR1, USP38, CTBP1-DT, MIR302D, GABRB1, LOC101929134, MAML3, ARAP2, GYPB, MIR5705, PI4K2B, OCIAD2, USP17L10,
ARL9, BTC, LGI2, MCUB, NEK1, MANBA, SNORD162, EPGN, KDR, HMGB2, LINC02466, RBM46, MUC7, SCARB2, USP17L24, UTP3, LOC105377623, LOC105377590, LINC00682, SLC10A4, ADH5, MIR548AG1, LOC100129931, KCNIP4-IT1, LETM1,
TMEM175, SRD5A3, BOD1L1, USP17L6P, LNX1-AS2, RUFY3, NR3C2, LINC00290, MIR7849, ANKRD17, LOC550113, ADH1B, CCNA2, MAEA, DNAJB14, CDKL2, PIGY, CXCL9, COL25A1, TMEM165, ABLIM2, PROM1, USP17L25, CXCL3, SMIM20,
FRYL, SRD5A3-AS1, AFG2A, CFAP184, CLNK, ZNF595, CFI, ELOVL6, MIR571, MIR3140, ARLN, TMEM184C, NAA11, LIN54, MIR4450, SEL1L3, LOC105377348, LINC01587, UFSP2, TIFA, SLC25A4, C4orf36, ADH1A, LOC105377480, CNGA1,
RBM47, DGKQ, CEP135, WFS1, FGF2, DDIT4L, RAP1GDS1, SNORD73B, RWDD4, LOC729307, MARCHF1, CETN4P, BMP2K, LOC401127, RAB28, FAM149A, LINC02268, LAP3, LOC101927305, ZFP42, CWH43, SNORA101A, CCDC110, CLCN3, JCHAIN,
SNORA24, SLC25A31, RPL34-DT, SLC39A8, LINC01396, ANKRD50, GABRG1, GUSBP5, FRG2, CTBP1, LOC105369192, TDO2, TNRC18P1, ABCA11P, NDST3, DCAF4L1, MIR4451, SYT14P1, NPY1R, SLIT2, RPL34, SLC2A9, SULT1E1, EREG, NSG1,
NEIL3, NPNT, TLR1, GNRHR, CPZ, LOC101927359, MGAT4D, F11-AS1, PABPC4L, NDST4, MIR302C, GABRA4, CSN1S2AP, LINC02431, MAN2B2, GIMD1, LINC00616, OCIAD1, RNF175, WDFY3-AS2, TLL1, SLC10A6, TMPRSS11A, HPGDS, SLC7A11-AS1,
FREM3, UGDH, CFAP99, SEC24B, TMPRSS11F, HTRA3, MGARP, SPON2, STK32B, EDNRA, NOCT, LIAS, LOC101929762, C4orf51, CRIPAK, SPARCL1, FRG1, MIR6082, LOC101929064, CC2D2A, LINC00613, SEC31A, MIR302A, PCAT4, FHDC1,
LOC285484, HGFAC, OTUD4, LINC02365, DBET, ADAMTS3, SMR3A, USP17L18, LOC101929595, UBA6, MIR2054, IBSP, LINC01099, YTHDC1, ABRAXAS1, SPINK2, ANKRD37, FGFR3, LRBA, MFAP3L, LINC01179, PTTG2, LCORL, ZNF827, LOC105374344,
THAP6, ANXA2P1, BBS7, CHIC2, CSN1S2BP, MIR4798, TRIM2, GUCY1B1, ENPEP, LOC105374428, TMA16, LDB2, SPATA18, LOC109864269, QDPR, ARHGEF38-IT1, KLF3, MTTP, PYURF, RRH, MIR3688-2, UGT2B10, UGT2A3, KLHL8, LINC01262,
LOC101928052, PPP2R2C, TACC3, FGB, TADA2B, GK2, GABRA2, GC, USP17L13, LOC100508631, FGFRL1, LINC02382, LOC101928314, STAP1, LINC01256, UGT2A1, PGCKA1, SULT1B1, GSTCD, LOC100506444, MIR3139, PDE6B, TRAM1L1, FTLP10, ABCG2,
MIR1255B1, LINC02270, CEP170P1, USP17L9P, CFAP299, HNRNPDL, SCOC, TMEM131L, SLED1, CSN1S1, MIR575, STATH, MYL5, ELMOD2, SMAD1, USP17L19, SRP72, USP17L28, FGF5, MIR4455, PCDH18, UBE2D3, GATB, UGT2B11, LOC105374516,
CYP2U1, TMPRSS11D, BLTP1, FAT4, FSTL5, ANAPC4, FIP1L1, NAF1, FBXW7, HTN3, MSANTD1, FBXW7-AS1, FNIP2, LINC00989, LINC00575, CXCL6, LSM6, TBC1D9, CDS1, MIR5096, RPL21P44, USP17L29, SH3RF1, CLOCK, GPR78,
SLC4A4, DMP1, N4BP2, GRSF1, SAP30, GSX2, MIR4276, UCHL1, LINC01096, MTNR1A, IGFBP7, VEGFC, CPEB2-DT, KIAA0232, ODAPH, IL15, AGA, TBCK, LINC01091, MIR95, ETFDH, GPAT3, LARP1B, GALNT7, ARFIP1,
MEPE, ADAM29, LINC02275, LOC102723704, UGT2B4, ABHD18, MIR302B, CD38, TET2, ARHGEF38, DTHD1, FAM114A1, MAB21L2, MFSD8, LINC02273, LOC100129917, LOC100507487, GRIA2, SEC24B-AS1, TRIML1, AADAT, KCTD8, BMPR1B, USP17L21, MIR578,
NOAZFP, PARM1, SEPSECS, STPG2-AS1, REST, LOC101927237, PPM1K, SEPTIN11, C4orf46, PPA2, USP17L17, USP17L15, STX18, TMEM144, FDCSP, SH3TC1, TRAPPC11, CEP44, COX7B2, PDS5A, ADH4, SPP1, CENPC, ADRA2C, METTL14,
MIR4802, FLJ38576, RASL11B, CLDN22, LOC101928809, GBA3, STX18-AS1, CIBAR1P2, LOC441025, LRP2BP, INPP4B, CFAP97, PDHA2, INTU, TMEM154, EPHA5, ANXA5, GRID2, MRPL1, MIR3138, ZBTB49, UBE2K, TSPAN5, SCOC-AS1, USP46,
ATP10D, RGS12, KCNIP4, SNCA, UNC5C, MIR1973, PALLD, THAP9, PCDH10, LINC02362, LOC339975, UGT2B7, LINC00955, PF4V1, LOC105377448, ACSL1, ENOPH1, FAM47E, LOC101927636, FBXL5, DSPP, LINC01618, SLBP, PRSS12, SHROOM3,
TIGD2, LINC02353, MIR218-1, BLOC1S4, NPY5R, ELF2, USP17L12, NPY2R, CXCL8, LOC105377458, GASK1B, DKK2, KLF3-AS1, LINC02432, USP53, MIR3684, HTT-AS, NSUN7, LINC02232, LOC441052, DDX60, MAP9, AASDH, TBC1D14, ZNF732,
FAM184B, LOC101928590, PAPSS1, DCAF16, IL21, USP17L11, LRAT, SNX25, NUP54, CRMP1, PSAPL1, HAND2, JADE1, TMED11P, SNORD73A, G3BP2, MAD2L1, PAICS, RAB33B, LARP7, ADH6, NIPAL1, PPP3CA, MIR3688-1, FAM53A,
LINC01216, MOB1B, SNORA75B, MIR4800, CTBP1-AS, HHIP
